isolated growth hormone deficiency
Rattus norvegicus, Alliance of Genome Resources disease annotations

A hypopituitarism characterized by abnormally low levels, absence or impaired function of growth hormone in the absence of abnormalities in other pituitary hormones.

Identifier: DOID:0060870
Synonyms: congenital IGHD; congenital isolated GH deficiency; congenital isolated growth hormone deficiency; familial isolated growth hormone deficiency; Growth Hormone Deficiency Dwarfism; Hypophysial Dwarf
Parent terms: is a Dwarfism; is a Endocrine Bone Diseases; is a hypopituitarism
Child terms with annotated genes: isolated growth hormone deficiency type II (1); isolated growth hormone deficiency type IA (3); isolated growth hormone deficiency type IB (2); isolated growth hormone deficiency type III (1); combined or isolated pituitary growth hormone deficiency 7 (1)
Evidence codes: IAGP association of genotype and phenotype; IEA electronic annotation; IEP expression pattern

Associated genes (8):
- Gh1 (growth hormone 1): implicated, IAGP PMID:2752987 | implicated via orthology, IEA based on GH1 (Hsa)
- Ghr (growth hormone receptor): implicated via orthology, IEA based on GHR (Hsa)
- Ghrhr (growth hormone releasing hormone receptor): implicated, IAGP PMID:9845677 | implicated via orthology, IEA based on GHRHR (Hsa)
- Ghsr (growth hormone secretagogue receptor): implicated via orthology, IEA based on GHSR (Hsa) | marker, IEP PMID:9822798
- Igfals (insulin-like growth factor binding protein, acid labile subunit): marker via orthology, IEA based on IGFALS (Hsa)
- Sox3 (SRY-box transcription factor 3): implicated via orthology, IEA based on SOX3 (Hsa)
- Spag17 (sperm associated antigen 17): implicated via orthology, IEA based on SPAG17 (Hsa)
- Tg (thyroglobulin): implicated, IAGP PMID:11089535; IAGP PMID:3366187; IAGP (Tg<rdw>) PMID:11089535; 1 more

Further genes annotated to more specific terms (4):
Dna2, Ghrh, Btk, Rnpc3
